Organism: Mus musculus
Source: DIANA-TarBase v9

Targets supported by HITS-CLIP (9):
Ap2b1, Clcf1, Foxk1, H2bc18, Npm1, Patl1, Ski, Spred1, Tmem70

microRNA: mmu-miR-6986-3p
